# hypertrophic cardiomyopathy 8

Organism: Homo sapiens
Source: GenCC gene-disease validity submissions

Genes (1):
- MYL3 (myosin light chain 3): strong (semidominant, Ambry Genetics); strong (autosomal dominant, Labcorp Genetics (formerly Invitae)) PMID:8673105 PMID:9927691; definitive (autosomal dominant, G2P) PMID:8673105 PMID:12021217

Identifier: MONDO:0012111
